# Tip cell, Pancreas

Organism: Mus musculus
Source: CellMarker 2.0
Tissue: Pancreas
Condition: normal

Marker genes (3):
- Cpa1 (carboxypeptidase A1, pancreatic): experiment (PMID 30737258)
- c‐Myc: experiment (PMID 30737258)
- Ptf1a (pancreas specific transcription factor, 1a): experiment (PMID 30737258)

Cell Ontology: CL:0002488
Papers: Defining multistep cell fate decision pathways during pancreatic development at single-cell resolution. The EMBO journal 2019 (PMID 30737258)
